Set: ruffle membrane
Species: Homo sapiens
Database: Harmonizome dataset COMPARTMENTS Text-mining Protein Localization Evidence Scores
Description: The portion of the plasma membrane surrounding a ruffle. (Gene Ontology, GO_0032587)
Set type: cellular component
Association: protein-cellular component associations from automated text-mining of biomedical literature
Measurement: association by text-mining

Genes (194):
RAC3, RAC1, CDC42, AKT1, CTTN, SRC, PLEK, PAK1, MCF2, VAV2, PKN1, ELMO3, CRK, EZR, TFPT, ARF6, SPRY2, MSN, GRB2, PXN, SPATA13, FSCN1, PTPN20, NCKIPSD, SASH1,
RDX, SPRY1, SWAP70, ITGB1BP1, CYTH4, VCL, MTMR9, TIAM1, IQGAP1, FGD5, ARHGAP35, CDC42EP2, DAPP1, DOCK1, PAK2, ARHGEF7, RAC2, NEXN, PLCD1, MYO18A, MAP3K13, GBP5, FN1, ARHGAP24, ELMO2,
IQGAP2, PLCG1, PARD3B, ARHGEF5, PARVB, PARVG, EPS8, FLNA, EPB41, NRG4, PLEK2, MYO6, GMFG, GIT1, RHOQ, PLS1, TESC, MCF2L, HACE1, CALD1, ASAP3, CYTH1, MTMR6, AIF1, JUN,
CBL, ALS2, MAP3K12, CPVL, FHOD1, VAV1, EGFR, CDC42EP4, ACAP2, SPRR1A, ARHGDIA, ARHGAP1, CDC42EP5, RECK, GAS7, PLS3, PLEKHA2, VAV3, NOX3, AKAP11, LAYN, INPP4B, ROCK2, BCAR1, PLEKHG6,
CD2AP, PLD2, ARHGAP22, GRAP2, RASGRP2, BTK, MAP3K10, NHERF1, ARF5, EPHB4, SPHK1, INPP5A, MBTPS1, SNX18, RUFY1, SNX33, PPP3R2, CRIP1, TWF2, TESK1, RAP2B, SAR1A, ARF3, RAB1B, ASB2,
ARHGAP31, BCAR3, RAB10, MYO10, ACAP1, MICALL2, ADGRE2, NISCH, SYNJ2, ARHGAP18, MAP2K3, STARD13, ADAP1, RAB5C, FMN1, PTK6, PAK3, PDE9A, PSD, SH3KBP1, LIMA1, SH3PXD2B, MAP4K1, PTPN12, HOXC8,
EFNB2, RAB5B, NOX1, ARHGAP5, PFN1, ARF1, MYO1E, ELMO1, ELP1, CORO1C, MYO1C, VILL, MARCKS, CCNG2, BMX, TPM1, TRAF4, CSF1, THBS1, FYN, ATP8A1, HRAS, PARD3, RAB5A, KRIT1,
NBPF8, WAS, ACTR3, CALM3, CALM2, CALM1, PACSIN2, LTBP3, CTNNA3, RND2, AKT2, MYO1A, ARPC2, SH2B3, LTBP2, RAB34, ARHGEF2, GSK3A, SNX5
